microRNA: hsa-miR-7851-3p
Species: Homo sapiens
Database: DIANA-TarBase v9

Targets supported by HITS-CLIP (25):
- HMBOX1 (homeobox containing 1)
- EARS2 (glutamyl-tRNA synthetase 2, mitochondrial)
- HSD17B7 (hydroxysteroid 17-beta dehydrogenase 7)
- ZNF594 (zinc finger protein 594)
- NFIX (nuclear factor I X)
- TRPC4AP (transient receptor potential cation channel subfamily C member 4 associated protein)
- ENO1 (enolase 1)
- FZR1 (fizzy and cell division cycle 20 related 1)
- MORF4L1 (mortality factor 4 like 1)
- MAP1B (microtubule associated protein 1B)
- MDN1 (midasin AAA ATPase 1)
- ALDOC (aldolase, fructose-bisphosphate C)
- APPBP2 (amyloid beta precursor protein binding protein 2)
- SOX5 (SRY-box transcription factor 5)
- BPTF (bromodomain PHD finger transcription factor)
- SNX7 (sorting nexin 7)
- RPN2 (ribophorin II)
- KLHL18 (kelch like family member 18)
- PRPF6 (pre-mRNA processing factor 6)
- MSANTD7 (Myb/SANT DNA binding domain containing 7)
- TLN1 (talin 1)
- AKAP11 (A-kinase anchoring protein 11)
- PHF12 (PHD finger protein 12)
- TIMM10B (translocase of inner mitochondrial membrane 10B)
- MYH10 (myosin heavy chain 10)
